Organism: Homo sapiens
Source: Enrichr library Rare Diseases AutoRIF Gene Lists
Set type: genes associated with a disease
Resource: https://amp.pharm.mssm.edu/geneshot/

Genes (188):
ABCA1, ABO, ACTA2, ADA, ADAR, AFP, AGA, AHR, AMT, ANG, APCS, APP, AVEN, BAD, BID, BOLL, C2, C3, C5, CAD, CAP1, CASP1, CASP9, CBLIF, CCL11,
CCL18, CCL2, CCL20, CCL5, CCN2, CCR5, CD14, CD4, CD68, CD69, CD83, CDH1, CEACAM5, CEL, CFP, CHAD, CIC, COIL, COL1A1, COL7A1, CRK, CRP, CSF2, CTLA4, CXCL1,
CXCL10, CXCL2, CXCL3, CXCL5, CXCL8, CXCL9, CYC1, DERA, DR1, DSTN, ECD, EGF, EGR1, EPCAM, ERG, FAS, FGF2, FOXP3, FRY, FZR1, G6PD, GAL, GALE, GCA, GPI,
GREM1, HAS3, HGS, HIF1A, HLA-A, HLA-B, HLA-C, HLA-DQB1, HLA-DRB1, HP, HPRT1, ICAM1, IER3, IFNG, IL10, IL13, IL13RA2, IL17A, IL17C, IL1B, IL22, IL23A, IL4R, IL6, IL9,
ITCH, KIR2DL2, KIR2DL3, KIT, KLHL27, KLRC2, KLRD1, KY, LEPR, LIF, LTA, LYN, MAK, MAL, MALL, MARCO, MARS1, MDM2, MGMT, MICA, MIF, MIP, MMP1, MMP12, MMP7,
MMP9, MUSK, MYD88, NANS, NCAM1, NCR1, NFKBIA, NLRP3, NOD1, NPL, OLAH, OMP, OSCAR, OXT, PALM, PHB1, PI3, PIP, PKN1, POLE, POLI, POR, PREX2, PTMS, PTPRC,
PVR, RAB11A, RAB6A, RAN, REN, RFX5, RHO, S100A7, SACS, SCARB1, SCT, SIAE, SP2, SPARCL1, SPMIP8, SPN, SRI, STAR, STH, STS, TANK, TARS1, TF, TGFB1, TGFB2,
TLR1, TLR2, TLR3, TLR4, TLR6, TNF, TNFAIP3, TTR, TYR, VCAM1, VDR, VEGFA, VIP

Set: Trachoma
